# NADH metabolic process (GO:0006734)

Organism: Mus musculus
Source: miEAA, GO Annotations indirect mature

microRNAs (55):
mmu-miR-467f, mmu-miR-291a-3p, mmu-miR-377-3p, mmu-miR-129-2-3p, mmu-miR-34b-5p, mmu-miR-466d-3p, mmu-miR-302a-3p, mmu-miR-467g, mmu-miR-466e-3p, mmu-miR-342-3p, mmu-miR-466m-3p, mmu-miR-329-3p, mmu-miR-466i-3p, mmu-miR-466o-3p, mmu-miR-743a-3p, mmu-miR-5127, mmu-miR-126a-5p, mmu-miR-541-5p, mmu-miR-466f-3p, mmu-miR-297b-3p, mmu-miR-181b-5p, mmu-miR-3097-3p, mmu-miR-3064-5p, mmu-miR-3110-5p, mmu-miR-669m-3p,
mmu-miR-362-3p, mmu-miR-302d-3p, mmu-miR-466g, mmu-miR-302b-3p, mmu-miR-181a-5p, mmu-miR-103-3p, mmu-miR-3085-3p, mmu-miR-5125, mmu-miR-664-3p, mmu-miR-124-3p, mmu-miR-181c-5p, mmu-miR-150-5p, mmu-miR-509-5p, mmu-miR-466l-3p, mmu-miR-295-3p, mmu-miR-466a-3p, mmu-miR-425-5p, mmu-miR-340-5p, mmu-miR-181d-5p, mmu-miR-1896, mmu-miR-466n-3p, mmu-miR-24-3p, mmu-miR-105, mmu-miR-674-5p, mmu-miR-291a-5p,
mmu-miR-717, mmu-miR-3473d, mmu-miR-291b-5p, mmu-miR-294-3p, mmu-miR-129-1-3p
